Organism: Mus musculus
Source: Alliance of Genome Resources disease annotations
Evidence codes: IEA electronic annotation

Associated genes (7):
- Acta2 (actin alpha 2, smooth muscle, aorta): implicated via orthology, IEA based on ACT1 (Sce)
- Actg2 (actin, gamma 2, smooth muscle, enteric): implicated via orthology, IEA based on ACT1 (Sce)
- Actc1 (actin, alpha, cardiac muscle 1): implicated via orthology, IEA based on ACT1 (Sce)
- Acta1 (actin alpha 1, skeletal muscle): implicated via orthology, IEA based on ACT1 (Sce)
- Actb (actin, beta): implicated via orthology, IEA based on ACT1 (Sce), ACTB (Hsa)
- Actg1 (actin, gamma, cytoplasmic 1): implicated via orthology, IEA based on ACT1 (Sce)
- Actbl2 (actin, beta-like 2): implicated via orthology, IEA based on ACT1 (Sce)

Disease: Baraitser-Winter syndrome 1
A Baraitser-Winter syndrome that has material basis in heterozygous mutation in the ACTB gene on chromosome 7p22. A subset of patients have a larger deletion of chromosome 7p22 including the ACTB gene and additional variable genes, consistent with a contiguous gene deletion syndrome.
Identifier: DOID:0081112
Synonyms: BRWS1; iris coloboma with ptosis, hypertelorism, and mental retardation
Parent terms: is a autosomal dominant disease; is a Baraitser-Winter syndrome
